# Ehlers-Danlos syndrome spondylodysplastic type 2

Organism: Xenopus laevis
Source: Alliance of Genome Resources disease annotations
Evidence codes: IEA electronic annotation

An Ehlers-Danlos syndrome that is characterized by aged appearance, developmental delay, short stature, craniofacial disproportion, generalized osteopenia, defective wound healing, hypermobile joints, hypotonic muscles, and loose but elastic skin and has material basis in compound heterozygous mutation in the B3GALT6 gene.

Associated genes (2):
- b3galt6.L (Beta-1,3-galactosyltransferase 6 L homeolog): implicated via orthology, IEA based on B3GALT6 (Hsa)
- b3galt6.S (Beta-1,3-galactosyltransferase 6 S homeolog): implicated via orthology, IEA based on B3GALT6 (Hsa)

Identifier: DOID:0050802
Synonyms: EDSP2; EDSSPD2; Ehlers-Danlos syndrome, progeroid type, 2
Parent terms: is a autosomal recessive disease; is a Ehlers-Danlos syndrome
